Organism: Homo sapiens
Source: DSigDB
Evidence: ChEMBL activity

Targets (5):
- EHMT2 (euchromatic histone lysine methyltransferase 2): Potency 22387.2 nM
- BAZ2B (bromodomain adjacent to zinc finger domain 2B): Potency 50118.7 nM
- PTPN7 (protein tyrosine phosphatase non-receptor type 7): IC50 920.0 nM
- POLB (DNA polymerase beta): Potency 17782.8 nM
- TDP1 (tyrosyl-DNA phosphodiesterase 1): Potency 28183.8 nM; Potency 35481.3 nM

Compound: CEPHALOTHIN SODIUM
